GO term: mitochondrial signal sequence receptor activity
Species: Mus musculus
Database: Gene Ontology annotations
Description: Binding to a mitochondrial targeting sequence, a short stretch of amino acids found in a protein that acts as a signal to localize the protein to the mitochondrion.
Identifier: GO:0140436
Parent terms: is a signal sequence receptor activity
Aspect: molecular function
Evidence codes: IEA electronic annotation; ISO sequence orthology; ISS sequence or structural similarity

Genes annotated directly (1):
- Tomm20 (translocase of outer mitochondrial membrane 20): enables, ISS; IEA; ISO
